RPUSD3 (Homo sapiens): relations recorded in curated interaction databases

RPUSD3 interacts with ACAT1 (BioGRID) [PMID 32877691]; ACOT1 (BioGRID) [PMID 32877691]; ACOT2 (BioGRID) [PMID 32877691]; AFG3L2 (BioGRID) [PMID 32877691]; AK4 (BioGRID) [PMID 33961781]; ANXA1 (IntAct/BioGRID) [PMID 28514442, 33961781]; ATP5F1B (BioGRID) [PMID 32877691]; ATP5F1D (BioGRID) [PMID 32877691]; ATP5PB (BioGRID) [PMID 32877691]; ATP5PF (BioGRID) [PMID 32877691]; ATPAF1 (IntAct/BioGRID) [PMID 28514442, 32877691]; BCS1L (BioGRID) [PMID 32877691]; CARS2 (BioGRID) [PMID 32877691]; CDC42 (BioGRID) [PMID 31871319]; CDH23 (BioGRID) [PMID 33961781]; CFTR (IntAct) [PMID 36012204]; CHCHD4 (BioGRID) [PMID 33961781]; CLK1 (BioGRID) [PMID 26167880]; CPS1 (BioGRID) [PMID 33961781]; CYSRT1 (IntAct/BioGRID) [PMID 32296183]; DAP3 (BioGRID) [PMID 32877691]; DBT (BioGRID) [PMID 32877691]; DDX24 (BioGRID) [PMID 35864588]; DHX30 (BioGRID) [PMID 32877691]; DLAT (BioGRID) [PMID 32877691].
RPUSD3 interacts with DLST (BioGRID) [PMID 32877691]; DUSP1 (IntAct/BioGRID) [PMID 31980649]; ECHS1 (BioGRID) [PMID 32877691]; ELAC2 (BioGRID) [PMID 32877691]; EMILIN1 (IntAct/BioGRID) [PMID 28514442]; ERAL1 (BioGRID) [PMID 32877691]; ESR1 (IntAct/BioGRID) [PMID 31527615]; ETFA (BioGRID) [PMID 32877691]; ETFB (BioGRID) [PMID 32877691]; F12 (BioGRID) [PMID 33961781]; FAM120A (BioGRID) [PMID 33961781]; FBXW11 (BioGRID) [PMID 25515538]; FBXW8 (BioGRID) [PMID 31343991]; FKBP4 (BioGRID) [PMID 32877691]; FTL (BioGRID) [PMID 33961781]; GLS (BioGRID) [PMID 32877691]; GRSF1 (BioGRID) [PMID 32877691]; GUF1 (BioGRID) [PMID 32877691]; HNRNPA1 (BioGRID) [PMID 26186194]; HNRNPUL2 (BioGRID) [PMID 33961781]; HSDL2 (BioGRID) [PMID 32877691]; HSPD1 (IntAct/BioGRID) [PMID 28514442, 32877691, 33961781]; HSPE1 (BioGRID) [PMID 32877691]; IARS2 (BioGRID) [PMID 32877691]; JUN (IntAct) [PMID 25609649].
RPUSD3 interacts with KDELR2 (BioGRID) [PMID 32877691]; KGD4 (BioGRID) [PMID 32877691]; KRT31 (IntAct/BioGRID) [PMID 25416956]; KRTAP1-1 (IntAct/BioGRID) [PMID 32296183]; KRTAP10-3 (BioGRID) [PMID 25416956]; KRTAP10-7 (IntAct/BioGRID) [PMID 25416956]; LARS2 (BioGRID) [PMID 32877691]; LETM1 (BioGRID) [PMID 32877691]; LONP1 (BioGRID) [PMID 33961781]; LRP1 (IntAct/BioGRID) [PMID 28514442, 33961781]; LRPPRC (BioGRID) [PMID 32877691]; MALSU1 (BioGRID) [PMID 33961781]; MCAT (BioGRID) [PMID 33961781]; MCCC1 (BioGRID) [PMID 33961781]; MDH2 (BioGRID) [PMID 32877691]; METTL17 (BioGRID) [PMID 32877691]; MINDY3 (IntAct/BioGRID) [PMID 26186194, 28514442, 33961781]; MIPEP (BioGRID) [PMID 33961781]; MMAB (BioGRID) [PMID 32877691]; MRPL12 (BioGRID) [PMID 32877691]; MRPL13 (BioGRID) [PMID 33961781]; MRPL2 (BioGRID) [PMID 33961781]; MRPL20 (BioGRID) [PMID 32877691]; MRPL30 (BioGRID) [PMID 33961781]; MRPL39 (BioGRID) [PMID 26186194].
RPUSD3 interacts with MRPL4 (IntAct/BioGRID) [PMID 26186194, 28514442, 32877691, 33961781]; MRPL41 (BioGRID) [PMID 32877691]; MRPL44 (BioGRID) [PMID 32877691]; MRPL45 (BioGRID) [PMID 32877691]; MRPL47 (BioGRID) [PMID 32877691]; MRPL49 (BioGRID) [PMID 32877691]; MRPL50 (IntAct/BioGRID) [PMID 26496610]; MRPL51 (BioGRID) [PMID 33961781]; MRPL58 (IntAct/BioGRID) [PMID 20186120]; MRPL9 (BioGRID) [PMID 32877691]; MRPS10 (BioGRID) [PMID 32877691]; MRPS14 (BioGRID) [PMID 32877691]; MRPS16 (BioGRID) [PMID 32877691]; MRPS17 (BioGRID) [PMID 32877691]; MRPS18B (BioGRID) [PMID 32877691]; MRPS2 (BioGRID) [PMID 32877691]; MRPS22 (BioGRID) [PMID 32877691]; MRPS23 (BioGRID) [PMID 32877691]; MRPS24 (BioGRID) [PMID 32877691, 33961781]; MRPS25 (BioGRID) [PMID 32877691]; MRPS26 (BioGRID) [PMID 32877691]; MRPS27 (BioGRID) [PMID 32877691]; MRPS28 (BioGRID) [PMID 32877691]; MRPS30 (BioGRID) [PMID 32877691]; MRPS31 (BioGRID) [PMID 32877691].
RPUSD3 interacts with MRPS33 (BioGRID) [PMID 32877691]; MRPS34 (BioGRID) [PMID 32877691]; MRPS35 (BioGRID) [PMID 32877691]; MRPS5 (BioGRID) [PMID 32877691]; MRPS6 (BioGRID) [PMID 32877691]; MRPS7 (BioGRID) [PMID 32877691]; MRPS9 (BioGRID) [PMID 32877691]; MSI1 (BioGRID) [PMID 33961781]; MT-CO2 (BioGRID) [PMID 32877691]; MTIF2 (BioGRID) [PMID 32877691]; MTNAP1 (BioGRID) [PMID 32877691]; MYC (BioGRID) [PMID 35013218]; MYCN (BioGRID) [PMID 35013218]; NDC1 (BioGRID) [PMID 32877691]; NDUFA12 (BioGRID) [PMID 32877691]; NDUFA2 (BioGRID) [PMID 32877691]; NDUFA5 (BioGRID) [PMID 32877691]; NDUFA6 (BioGRID) [PMID 32877691]; NDUFA7 (BioGRID) [PMID 32877691]; NDUFA9 (BioGRID) [PMID 32877691]; NDUFAF2 (BioGRID) [PMID 32877691]; NDUFAF4 (BioGRID) [PMID 32877691]; NDUFAF7 (IntAct/BioGRID) [PMID 28514442, 33961781]; NDUFS1 (BioGRID) [PMID 32877691]; NDUFS2 (BioGRID) [PMID 32877691].
RPUSD3 interacts with NDUFS3 (BioGRID) [PMID 32877691]; NDUFS6 (BioGRID) [PMID 32877691, 33961781]; NDUFS7 (BioGRID) [PMID 32877691]; NDUFS8 (BioGRID) [PMID 32877691]; NDUFV1 (BioGRID) [PMID 32877691]; NDUFV2 (BioGRID) [PMID 32877691]; NDUFV3 (BioGRID) [PMID 32877691]; NFS1 (BioGRID) [PMID 32877691]; NGRN (BioGRID) [PMID 27667664, 32877691]; NIT1 (IntAct/BioGRID) [PMID 28514442, 33961781]; NME4 (BioGRID) [PMID 32877691]; NUDCD3 (BioGRID) [PMID 32877691]; NUP107 (IntAct/BioGRID) [PMID 26496610]; NUP42 (BioGRID) [PMID 33961781]; OGDH (BioGRID) [PMID 32877691]; OLFM4 (BioGRID) [PMID 26186194]; PASK (BioGRID) [PMID 33961781]; PDHA1 (BioGRID) [PMID 32877691]; PDHB (BioGRID) [PMID 32877691]; PDPR (BioGRID) [PMID 32877691]; PHB1 (BioGRID) [PMID 32877691]; PHB2 (BioGRID) [PMID 32877691]; PLAUR (IntAct/BioGRID) [PMID 26186194, 28514442, 33961781]; PLEKHA4 (BioGRID) [PMID 31091453]; POTEE (BioGRID) [PMID 32877691].
RPUSD3 interacts with PPIF (BioGRID) [PMID 32877691]; PRDX3 (BioGRID) [PMID 32877691]; PREPL (BioGRID) [PMID 32877691]; PRR3 (BioGRID) [PMID 33961781]; PTCD3 (BioGRID) [PMID 32877691]; PYCR1 (BioGRID) [PMID 32877691]; PYCR2 (BioGRID) [PMID 32877691]; RAC2 (BioGRID) [PMID 31871319]; RAF1 (BioGRID) [PMID 36244648]; RAMP2 (BioGRID) [PMID 33961781]; RBM42 (IntAct/BioGRID) [PMID 28514442]; RBM47 (BioGRID) [PMID 33961781]; RBMS2 (BioGRID) [PMID 33961781]; RCC1L (BioGRID) [PMID 27667664]; RECQL4 (BioGRID) [PMID 29229926]; RHOB (BioGRID) [PMID 31871319]; RHOF (BioGRID) [PMID 31871319]; RHOJ (BioGRID) [PMID 31871319]; RPUSD4 (BioGRID) [PMID 33961781]; SARDH (BioGRID) [PMID 33961781]; SHMT2 (BioGRID) [PMID 32877691]; SLC30A9 (BioGRID) [PMID 32877691]; SLIRP (BioGRID) [PMID 32877691]; SNRNP70 (BioGRID) [PMID 29802200]; SRSF3 (BioGRID) [PMID 33961781].
RPUSD3 interacts with SRSF7 (BioGRID) [PMID 33961781]; STOML2 (BioGRID) [PMID 32877691]; SUGT1 (BioGRID) [PMID 32877691]; TACO1 (BioGRID) [PMID 32877691]; TFIP11 (BioGRID) [PMID 34133714]; TIMM44 (BioGRID) [PMID 32877691]; TMLHE (BioGRID) [PMID 33961781]; TRAP1 (BioGRID) [PMID 32877691]; TRMT10C (BioGRID) [PMID 32877691]; TRUB2 (BioGRID) [PMID 32877691]; UQCRFS1 (BioGRID) [PMID 33961781]; VARS2 (BioGRID) [PMID 32877691]; VWA8 (BioGRID) [PMID 32877691]; YARS2 (IntAct/BioGRID) [PMID 28514442, 33961781]; YBEY (IntAct/BioGRID) [PMID 28514442]; YBX2 (BioGRID) [PMID 33961781]; ZNF346 (BioGRID) [PMID 33961781]; ZNG1A (BioGRID) [PMID 26186194]; ZNRD2 (IntAct/BioGRID) [PMID 28514442, 33961781]; ZRANB1 (BioGRID) [PMID 35944360].